Organism: Mus musculus
Source: MSigDB 2026.2.Mm, Mammalian Phenotype Ontology

Members (6):
- Cldn4 (claudin 4)
- Clmp (CXADR-like membrane protein)
- Crim1 (cysteine rich transmembrane BMP regulator 1)
- Dlg1 (discs large MAGUK scaffold protein 1)
- Lmod1 (leiomodin 1 (smooth muscle))
- Tshz3 (teashirt zinc finger family member 3)

Gene set: MP_ABNORMAL_URETER_PHYSIOLOGY
any functional anomaly of the tube that conducts the urine from the renal pelvis to the bladder
Exact source: MP:0003589
